Organism: Homo sapiens
Source: Harmonizome dataset PFOCR Pathway Figure Associations 2023
Set type: pathway

Genes (19):
- APCS (amyloid P component, serum)
- LTA (lymphotoxin alpha)
- TIRAP (TIR domain containing adaptor protein)
- STAT4 (signal transducer and activator of transcription 4)
- TNF (tumor necrosis factor)
- TLR4 (toll like receptor 4)
- TLR7 (toll like receptor 7)
- IRF3 (interferon regulatory factor 3)
- STAT6 (signal transducer and activator of transcription 6)
- IL6 (interleukin 6)
- TLR3 (toll like receptor 3)
- IL5 (interleukin 5)
- GATA3 (GATA binding protein 3)
- STAT1 (signal transducer and activator of transcription 1)
- MYD88 (MYD88 innate immune signal transduction adaptor)
- TH (tyrosine hydroxylase)
- CD6 (CD6 molecule)
- TLR2 (toll like receptor 2)
- CD4 (CD4 molecule)

Set: PMC1681473__F1b
(B) The bow-tie architecture also exists at the signal transduction level (Pathway Figure Optical Character Recognition, )
Study: PMC1681473
Link: https://pfocr.wikipathways.org/figures/PMC1681473__F1b.html
